# Hereditary gingival fibromatosis

Organism: Homo sapiens
Source: Enrichr library DisGeNET
Set type: genes associated with a disease
Resource: https://www.disgenet.org

Genes (73):
- ABCA5 (ATP binding cassette subfamily A member 5)
- ANTXR2 (ANTXR cell adhesion molecule 2)
- ASH1L (ASH1 like histone lysine methyltransferase)
- CAV1 (caveolin 1)
- CCN2 (cellular communication network factor 2)
- CDK2 (cyclin dependent kinase 2)
- CDK9 (cyclin dependent kinase 9)
- CDKN1B (cyclin dependent kinase inhibitor 1B)
- CDKN2A (cyclin dependent kinase inhibitor 2A)
- CIB1 (calcium and integrin binding 1)
- CSF3 (colony stimulating factor 3)
- CTSB (cathepsin B)
- CXCL8 (C-X-C motif chemokine ligand 8)
- DCTN6 (dynactin subunit 6)
- EGFR (epidermal growth factor receptor)
- EPHB2 (EPH receptor B2)
- EZH2 (enhancer of zeste 2 polycomb repressive complex 2 subunit)
- EZR (ezrin)
- FAM20A (FAM20A golgi associated secretory pathway pseudokinase)
- FAM20C (FAM20C golgi associated secretory pathway kinase)
- FN1 (fibronectin 1)
- GINGF2 (gingival fibromatosis, hereditary, 2)
- GPT (glutamic--pyruvic transaminase)
- HBG1 (hemoglobin subunit gamma 1)
- HBG2 (hemoglobin subunit gamma 2)
- HES1 (hes family bHLH transcription factor 1)
- HGF (hepatocyte growth factor)
- ICAM1 (intercellular adhesion molecule 1)
- IFI27 (interferon alpha inducible protein 27)
- IFNG (interferon gamma)
- IGF1 (insulin like growth factor 1)
- IL6 (interleukin 6)
- KCNH1 (potassium voltage-gated channel subfamily H member 1)
- MAPK1 (mitogen-activated protein kinase 1)
- MAPK14 (mitogen-activated protein kinase 14)
- MAPK8 (mitogen-activated protein kinase 8)
- MET (MET proto-oncogene, receptor tyrosine kinase)
- MIR93 (microRNA 93)
- MMP2 (matrix metallopeptidase 2)
- MMP9 (matrix metallopeptidase 9)
- NFKB1 (nuclear factor kappa B subunit 1)
- NGF (nerve growth factor)
- NOTCH3 (notch receptor 3)
- NR1I2 (nuclear receptor subfamily 1 group I member 2)
- PCNA (proliferating cell nuclear antigen)
- PDGFRB (platelet derived growth factor receptor beta)
- PIK3CA (phosphatidylinositol-4,5-bisphosphate 3-kinase catalytic subunit alpha)
- PIK3CB (phosphatidylinositol-4,5-bisphosphate 3-kinase catalytic subunit beta)
- PIK3CD (phosphatidylinositol-4,5-bisphosphate 3-kinase catalytic subunit delta)
- PIK3CG (phosphatidylinositol-4,5-bisphosphate 3-kinase catalytic subunit gamma)
- PSMD9 (proteasome 26S subunit, non-ATPase 9)
- REST (RE1 silencing transcription factor)
- RIMS2 (regulating synaptic membrane exocytosis 2)
- RIPK1 (receptor interacting serine/threonine kinase 1)
- SERPINH1 (serpin family H member 1)
- SETD2 (SET domain containing 2, histone lysine methyltransferase)
- SHH (sonic hedgehog signaling molecule)
- SLC12A9 (solute carrier family 12 member 9)
- SLC25A37 (solute carrier family 25 member 37)
- SMN1 (survival of motor neuron 1, telomeric)
- SMN2 (survival of motor neuron 2, centromeric)
- SOS1 (SOS Ras/Rac guanine nucleotide exchange factor 1)
- TCHP (trichoplein keratin filament binding)
- TGFB2 (transforming growth factor beta 2)
- TICAM2 (TIR domain containing adaptor molecule 2)
- TMED7 (transmembrane p24 trafficking protein 7)
- TMED7-TICAM2 (TMED7-TICAM2 readthrough)
- TP53 (tumor protein p53)
- TSC1 (TSC complex subunit 1)
- TSC2 (TSC complex subunit 2)
- VCAM1 (vascular cell adhesion molecule 1)
- VEGFA (vascular endothelial growth factor A)
- ZNRD2 (zinc ribbon domain containing 2)
